Organism: Homo sapiens
Source: Enrichr library Jensen TISSUES
Set type: genes or proteins expressed in a tissue or cell type
Resource: http://tissues.jensenlab.org/

Genes (27):
ACAN, ADAMTS5, BGN, CEP57L1, CILP, CILP2, COL2A1, COMP, DCN, EPAS1, FBN1, FMOD, GSTO1, HHAT, IL1B, IL24, MMP1, MMP13, MMP3, MSLNL, NAA35, NOTCH1, PGRMC1, PRG4, SCAF8,
SOX9, SPRR2G

Gene set: Meniscus
